# lamellipodium

Organism: Drosophila melanogaster
Source: FlyBase phenotype annotations (phenotypic class, or the anatomical structure affected)

Genes whose perturbation gives this phenotype (12):
- ena (enabled): ena<23> PMID:19846663
- robo1 (roundabout 1): robo1<1> (embryonic stage) PMID:27618756
- dia (diaphanous): dia<5> PMID:19846663
- Mmp2 (Matrix metalloproteinase 2): Mmp2<W307stop> (embryonic stage) PMID:28192468
- Swip-1 (Swiprosin-1): Swip-1<Δ1> (P-stage) PMID:35524157
- fra (frazzled): fra<3> (embryonic stage) PMID:27618756
- psidin (phagocyte signaling impaired): psidin<1> PMID:23152593; psidin<55D4> PMID:23152593; psidin<IG978> PMID:23152593
- unc-5 (unc-5): unc-5<8> (embryonic stage) PMID:27618756
- Mmp1 (Matrix metalloproteinase 1): Mmp1<Q112stop> (embryonic stage) PMID:28192468
- robo2 (roundabout 2): robo2<lea-2> (embryonic stage) PMID:27618756
- sli (slit): sli<2> (embryonic stage) PMID:27618756
- Dscam1 (Down syndrome cell adhesion molecule 1): Dscam1<1> (embryonic stage) PMID:27618756; Dscam1<05518> (embryonic stage) PMID:27618756
